# PMC7505075-peerj-08-9822-s004.xlsx-up DA miRNAs In X Sperm-Genesymbol

Organism: Homo sapiens
Source: Enrichr library Rummagene signatures
Set type: gene sets mined from supplementary tables of open-access papers
Resource: https://rummagene.com/

Labelled up (1587):
CALCR, NOP14, TNK1, FUT4, ZBTB40, PRELID3B, NDUFAF6, PHRF1, LTN1, ARL5B, REV1, FARSB, SLC7A14, IRAK1, FBXL18, RLIM, KIAA1614, LINGO2, TIAM2, TECTA, PAN3, YBX2, NNAT, RAB11FIP2, MAST3,
NECTIN4, TIMP4, PDHA1, FLNC, CSNK1G1, HEG1, FAM20B, SMC4, STARD3NL, FES, DIP2B, MAP3K1, AHNAK, MACF1, ZMYM3, NMT1, ODAD2, SMO, KIZ, UBLCP1, FBP2, DENND4B, BIRC6, ATP6AP2, SRI,
CCNB1IP1, APPBP2, PLEKHH2, GPR101, GAPDH, CPSF3, OR51A7, ZNF174, CADM2, TWSG1, NHLH1, COPA, ASPA, CROCC, RNF130, JADE1, MUTYH, PSMD2, SPPL2B, HPS3, GCNT2, BRPF3, ANKRD53, PHGDH, KIRREL1,
CCSAP, GDPGP1, RTN3, SACK1E, SPAG1, PTGDR, PRPF38B, TENT4A, PLEKHF1, CLDN9, CDHR1, FLNB, HCRTR1, RASAL3, EYA1, PML, ADCY9, DAPK3, DCAF7, PSMC3, ITM2C, GJB3, BBS1, AARS1, DENND4A,
GGTLC2, TAFA2, TYW1B, ST13, ARL6IP6, MROH8, MINDY4, PTPDC1, ZNF831, FLYWCH2, ALK, GRHL2, SERPINB7, CLIP2, SMIM19, UIMC1, STAC3, ZNF2, COL6A1, ADCY2, CD3G, MYO6, QRICH1, C8A, NF2,
RBM42, TCF15, KRT16, KIAA0319, FBXL22, SIRT5, FNDC7, ABCF1, DPP3, SACS, MARF1, PAK1, GRIN2C, BRPF1, PTPRM, ROCK1, ARHGAP10, GLCE, OR8K3, NUP98, CHM, NMI, ARSB, BTNL9, MARK3,
TLN1, RAD21L1, SCLY, ABHD5, JAK2, LYPLAL1, LCA5, NOA1, TMEM38A, IRAK1BP1, CTR9, COL8A2, USP47, TRMT61A, NEBL, NUFIP2, HM13, CDC45, TAPBP, MICAL3, SSBP2, DVL3, GALNT1, DNAH5, NSF,
GSDME, NFASC, ADO, TRPM2, FHIP1A, TRIM28, OMA1, GCFC2, INKA2, SH2B3, SPIRE1, RBM5, ZNF407, ELF5, CDC42EP1, GON4L, CAP2, CDC42BPG, SLC45A3, PPP2R1B, PTTG1IP, ANKRD11, DDX54, KCNMB4, THSD7B,
PIK3R5, ANKRA2, RTN1, MCC, TENM4, NUDT16, ELP1, SMURF1, TCTA, CAMK2B, ERC2, JAG1, COL4A2, MRPL53, KCNA4, LYZL6, EDC4, EGFR, ENTPD1, CALHM3, HCFC2, CDH22, ZC3H14, ZSWIM6, SEL1L,
RALGAPA1, LHX9, MUS81, ZNF286B, ELOVL6, GGTLC1, SLC6A8, NOD1, ARHGDIB, SMYD4, SERPINA3, CCDC110, RCOR1, SERPIND1, TRIM41, LRSAM1, VSIG10, PPP3CC, DOCK7, BOD1L1, CD68, CAMTA1, NRIP1, NSD3, PPP1R3G,
STT3B, TBC1D13, CAPS2, KDM7A, PLTP, LARP1, OXGR1, NIPBL, TMEM82, GPR155, SULT1C4, AZIN1, IRF2BPL, RHOJ, BLVRA, FN3K, KHSRP, TBC1D30, KIF3C, LDLRAD4, ASB11, ELFN2, TAF13, NUMBL, PAQR8,
STRAP, CACNA1H, DNAH17, TYR, MIF4GD, ADCY6, TBXAS1, CTXN1, KDM4C, NFE2L1, SNX15, RAD51D, SELP, NARF, ESPL1, ABCA7, HOXA2, SPATA20, RASA3, STK3, SMPD2, DLL4, ITGA2, FRMD5, LCMT2,
COL2A1, OPRK1, NAMPT, ITGAL, SYNDIG1, NALF2, ABHD18, MSS51, SI, MYOM3, DRC1, DPP8, TMEM132E, RSF1, SIPA1L1, CDC20B, KDM5B, FBXO31, SLC25A14, MRC2, PIK3IP1, NFRKB, GGT3P, SLC30A2, PRICKLE2,
NCK1, LYST, NDFIP2, KMT2C, PDLIM3, NIPAL1, MED14, TRPA1, STRCP1, IRGQ, SLC4A9, ATXN1L, TDRD3, LIFR, BLTP2, MFSD8, MYBPHL, MON1B, AKR1D1, ABCD1, BICD2, LASP1, SLC12A6, RHOQ, AMDHD1,
CC2D1B, DOCK8, DNMT3A, IQGAP3, IL1RAP, PITPNM3, GIGYF2, CH25H, SLC39A13, LPAR5, GCDH, SRPK2, NCAPH, TRIM25, SLCO3A1, TCERG1, NEDD4L, FHIP2A, GPR157, ZRANB1, HINT3, SMIM13, GGT2P, ARHGEF9, EPHX3,
EFEMP1, DOCK3, NRXN2, FBXO38, SAMHD1, DCAF5, IL12RB1, LPAR1, ABHD16B, KAT6A, TMIGD3, ABCA3, MKX, PAFAH1B1, FBXL16, RND3, KCTD3, MYO1A, ATP10A, KAZALD1, DNAH9, SLC2A4, CRYBG2, ARHGAP42, PSD3,
MROH2B, ASPM, MON2, NRBP2, RHOBTB3, LYPD4, LRGUK, TTN, FAM168A, PYCARD, NDUFV3, DPPA4, RREB1, ACO2, CCSER1, ZNF383, CLEC2D, TNN, FAM184A, PKP4, ENPP3, ZFP69, NBEAL1, HPS1, EPG5,
DNAH1, MINAR1, M6PR, POU4F3, VAPB, EBNA1BP2, MEF2D, ACR, DIS3L2, MYCBP2, ASXL3, ATP6V0A1, VASH1, INPP1, GCNT4, KRT222, CSTF1, CHRNB4, VAPA, ARHGEF17, MFSD6, MAD2L1BP, RPL35A, TRIM9, CNGA2,
FGD5, SRCAP, ISLR2, UBE2NL, APCDD1, HIPK1, MBD5, NFATC3, RNASEH2B, TBC1D19, DDX19B, APLP1, ZNF541, TMEM125, SARDH, KRT81, GSDMA, GPRIN3, MGA, EME2, KIAA1671, ZBED5, KIAA0753, N4BP1, NEK3,
MCM3AP, LIPT1, PDK4, ATXN1, TSPAN2, OPLAH, PCSK1, ALKBH2, GPC3, NXPE3, PLD1, USP37, MAL2, UFD1, GNPDA2, MAML2, SLC17A2, ALOX15B, PDS5B, SLC35E2A, BCL2A1, SEMA4F, CNNM1, CA9, TNKS2,
HYOU1, DNHD1, OLFML2A, GBP2, GRAMD1A, PPFIA3, PROSER1, PIP5K1C, STK36, PRKG1, ATOSA, CCNG2, SLC16A11, P2RY4, SMURF2, PTPRA, CELF6, SDE2, ZBTB10, NSUN6, SGSM2, FOXE1, RAPGEF4, SLAMF8, GPR85,
DNAL4, PIRT, AFTPH, LRRC7, SEC61A2, CUL7, USH2A, MAP4K5, KIF12, CACNA1A, SLC39A9, FBXO40, AP1M2, DCLK1, ASH1L, SLC15A4, PADI2, VWF, CDH4, TBC1D20, AASS, OR4E2, OAT, ANKRD16, PROP1,
FAM131A, DDX25, PISD, GEN1, TP53BP2, SMARCE1, THOC6, DECR2, ACSS3, GTPBP4, AGO1, NDE1, SLC1A4, FAM131B, INTS7, ITPR3, DOCK9, ANTXR1, ANK3, PMS1, CATSPERG, MATK, WASHC4, POM121L2, CASP8,
SCN11A, ZDHHC21, GPR63, PYGO1, MCPH1, IPO8, XDH, USP54, MKRN1, ZBTB39, IBTK, MEGF9, MOB1B, TIPE1, NEO1, SLC25A33, RPS6KA4, TACR2, ITGAV, TSPAN12, ITGAE, LRRC2, SRPK3, CEP192, SLC35E1,
ZXDC, IGSF9, KLHDC8B, CD96, SNAPC2, PPP1R9A, ADRB3, MSR1, CBX8, NRP1, CATSPERB, TCAF2C, TIMCC, DIS3L, GABRD, PLXND1, PARP14, CAMK2N1, SLITRK4, ATP6V0E2, ACAD9, CUX2, ABCB4, DESI1, CNOT10,
ERCC3, NPHS1, CENPF, KCMF1, MEF2C, TDRD5, UBIAD1, TRIM66, CFAP263, ADNP2, FAT4, ASPH, NAA15, ILF3, IGSF6, SLC4A3, KARS1, CREBBP, ALG11, TUBB3, ATP8B4, IL31RA, CRCT1, ULBP1, AADACL3,
FAM149A, MED13, SETBP1, RPS6KA5, SMIM7, RPL15, P2RX5, GALNT10, MATN4, DAPK2, TCEANC2, CD52, ADNP, C1QTNF3, ECPAS, MBD3L1, CTC1, XPOT, SNAP23, KCNH7, EFNA5, PARP9, NUP107, KXD1, AP2A2,
MERTK, GLI3, CFB, CECR2, DNAJB1, POFUT4, ANKRD6, IER5, CDHR2, PRAF2, ALPK2, PAPOLA, RERE, MADD, RNF19B, SLC1A5, MRPS15, SPATA25, LURAP1, AKAP11, ASTL, CHUK, KNTC1, CCR1, FBXO36,
SKAP2, TENM1, CTSZ, PLCG1, EDRF1, EPS8, CLEC12B, AOX1, MRM3, JADE3, GPCPD1, HDAC1, ISCA2, VPS13D, MDN1, PLIN3, PPARGC1B, ST13P5, FEM1B, AMT, COG3, NEMP1, COPS5, ZBTB43, UBTF,
PPP1R10, CDC27, ACSM4, SCN1A, PACSIN1, ESRP1, SGK1, EDEM2, USP39, PLXNB1, DBN1, UNC5A, IGDCC4, ATP7B, LATS1, SP7, LRRK2, FRAT1, APBB3, GALM, PABIR2, PURB, CDK16, MACROH2A1, DCST1,
BAZ2B, ROBO1, IKBKG, PLAC8, SLC5A8, EIF2S1, COL4A4, NLRP1, CUL4A, CDNF, COASY, MYO18B, BNIPL, XPO7, ASXL2, OR6A2, TP53I13, ADIPOR2, PUDP, CC2D2A, DCLK2, TXK, DKK2, FLT1, HPS5,
PAN2, ADAM17, ATP6V0D1, EFNB3, KLHL14, TMEM141, TLR3, SETX, RMND5A, NCOA4, TMEM185B, BLTP3A, TAF9, SNTG1, CLASRP, KRR1, AMBN, SLC4A1AP, MSRA, SPATA13, MROH2A, TOE1, VIT, ARHGAP29, VPS41,
AP5B1, CTTN, HK1, CACNG4, TTC34, EPB41L4B, ADAMTS2, KRT85, SP1, ZC3H6, COMMD4, KRT1, SMARCC2, TEF, PRKAB1, RNF220, SOWAHB, FANCB, GNPTAB, FAM91A1, CDH5, FRYL, HDAC4, CTSH, CAVIN1,
PLCB2, RAP1GAP, FAM219A, HHIPL1, SLC19A3, ZNF420, ITGB1, YOD1, CARM1, HEMK1, CLCN6, TFG, TGM7, MMP25, PLEKHS1, PLPPR2, COL14A1, FOXI1, KCNT1, ULBP3, MIB2, ERFE, FZD1, GOT1, DPYD,
HIC1, GDAP2, KRT18, CACNB2, MNT, SELE, ABHD17C, ZFAT, TMEM102, DYRK4, NOTCH3, TNS3, LRP1, GDPD1, HAUS5, OLIG3, SLK, ZNF839, SYK, TYW1, GGTLC3, CTDSP2, SP140L, MYO5B, TULP4,
BUB1, MIOX, SLC6A17, LITAF, DTX3, WDHD1, CDK20, CDC16, TJP2, STRC, GLI2, IL17B, DHRS1, FAM184B, CFAP210, APOD, MAP9, VCP, OS9, BTLA, PODXL, TXLNA, SLC44A5, DBNL, NRDC,
SLC6A11, APC2, ALG10, ATRX, ASPHD1, KLHL7, ARHGAP20, SLC12A9, HPN, FNBP1, SLC8A1, SNAP25, GEMIN5, BRCA2, CHRND, NEB, NOSIP, ANAPC2, UBR5, PEX19, MAPK8IP2, PTCH2, USP11, PCDH15, KIFC1,
FAM171A1, UTP20, CHRNB3, DOK6, ANKHD1-EIF4EBP3, FAM221A, NKTR, KIAA1958, SYTL2, EIF2B1, DSG2, PODN, ABL1, SLC26A11, STN1, OGDHL, DDX6, TUBB4A, IARS1, BLK, CHST13, SV2C, MPRIP, ZDHHC15, MARVELD3,
SCO2, TMC8, CNTRL, H1-0, TEX14, VPS13C, ERLIN1, PPFIA4, STAB1, MYBPC3, IL1R1, ACACA, LAMP3, CNOT8, ANGPTL7, SRF, IQCH, PSMC2, GRM3, PLCH2, COL5A2, FLT4, TRIM52, CTSL, NYNRIN,
ST13P4, RDH10, RBFOX2, GNB1, CHD9, DLX1, CILP2, MAGI3, COLQ, TNXA, PRR30, CCR9, TMEM87B, RUNDC3B, FPGT, CPA1, FGF12, ACADVL, SRRM4, BAIAP3, KCNK16, COL12A1, PTPRC, MYL2, ITPRIPL2,
PRR5L, KCNA1, TRAPPC2L, NUDT2, PLCXD2, EPHA6, SLC16A1, REV3L, MAU2, IPO11, TCF12, BOLL, PRAM1, JMY, MRPS21, LRRC8B, BRAF, LINS1, HECTD2, PEX10, CWF19L2, GSE1, TENT5D, MYD88, KLHL34,
RELN, PJVK, TUBA1B, MYO9B, MDK, INSRR, NOS1, LPO, TTPA, GPRC5A, NPHP1, GBP1, RBSN, CENPE, BMPER, TIMM22, NOTCH4, SMCO1, UBE2W, PDE12, NAAA, HMCN1, VPS4B, MRTFB, TF,
CCDC40, SCARF2, PTK2B, SLU7, RAB11FIP3, ENKD1, ALDH1A2, LRRC74A, SLC9A6, MBD4, CSF2RB, CNR2, SLC39A12, YY1AP1, NCOA7, GPR108, IL12RB2, SLC1A2, FAM171B, HIVEP2, AGO4, ALCAM, VAMP8, CRY2, SULT1C3,
CYFIP2, RAB7A, WDR1, TAB2, OLIG1, KMT2B, ATP6V1G2, FOXN1, F11R, TMPRSS15, ALG10B, PFKM, KLHL2, CARMIL3, MFAP3, SORL1, CLCN5, GLG1, ITPKC, ECE2, TTC1, ZAN, SMYD1, GPR143, ELOA,
IL1RN, ZNF280D, RAD50, TRAPPC10, COMT, RPS6KL1, NES, ARHGEF37, GLTPD2, CDC42BPA, TEX10, NECAP1, NUMA1, UCHL1, ZFX, MDGA2, KRT74, UBB, TM6SF2, ADGRL1, ANKRD1, PTGFRN, AMDHD2, WNK1, DGKD,
TPCN1, ZNF286A, EPHA1, UEVLD, RRP12, DCAF6, SLC29A1, CADPS2, TUBB4B, RGS19, MISP, CCDC171, IRS1, UBTFL1, ADAMTS19, TMEM33, ETFA, PLEKHB2, SLC38A2, TLE3, ZNF638, ZNF451, ABTB2, FOCAD, HERC2,
RFX7, OGDH, EXTL3, STRBP, ZMYND8, RAPGEF5, PDIA6, PLPP5, CIITA, ZNF236, THOP1, SEC24A, KIRREL2, MED24, STK38, ULBP2, ITGA4, PLBD1, MEPE, PELI2, ITPR1, FBXO41, CCSER2, ASMT, INTS1,
DCN, PDLIM5, TERF2IP, FARP1, INSM1, SLC4A7, TUBG1, THSD1, ALDH1L2, TCHHL1, FNTB, FSD2, KLK5, CHD6, CEMIP2, SLC33A1, ARHGEF12, CDH15, SRSF2, CYP19A1, GRIN3A, TMEM192, ATP6V1A, PI16, CREB3,
SDC4, CKAP2L, ZNF644, CYP17A1, APOA5, SESN1, TMEM63B, SLC4A1, RAB24, OR6Y1, EPM2AIP1, SLC7A6OS, NKRF, SMYD2, ITPRIP, CSMD2, PDZK1IP1, MAP3K20, PI4K2A, KCNT2, RFX3, DEF6, SNRNP200, DARS2, CNGA3,
DDO, ZZEF1, CDT1, CHURC1-FNTB, CAPN5, GPR50, CLEC5A, NHERF4, TRPT1, ATN1, EXOSC7, RARS1, RASGEF1A, SV2A, RGS3, TMEM39A, CCDC120, CPT1A, PCDH8, IQCB1, CIAPIN1, PIEZO2, MAP2, NRSN1, CSPG4,
UBTFL6, BRWD3, CSNK1G2, SF3A3, USP46, SENP5, TLCD5, AGRN, TMEM115, CMTR1, TPGS2, CRAMP1, SLC26A9, PAM, CNPY1, CPD, PHKA2, ABHD12, PRTN3, IMMT, ANKRD22, OR5B2, MRPS27, ITSN1, MTUS2,
TRPM1, RTF1, FSCN1, TEC, ADCK2, RNF169, AMIGO2, TLR2, PIP4K2C, MRAS, XKR5, SPIN1, RNASE1, MYO15A, TNKS, DOCK4, PATJ, A1BG, NSUN3, MZF1, SLC28A3, SLC38A3, ARFGAP2, ZBTB5, MGAT5,
ABAT, RGS22, PLEKHG1, CSE1L, LOX, ACP1, CNOT6L, KIAA1191, RAB3GAP2, GABRB1, XPNPEP3, DNAJA1, MAP3K9, AMBP, MYOM2, PPFIBP1, KCNH5, MKRN4P, ATXN7, CANT1, TMEM106C, SHANK1, PCSK6, DHX40, RALGPS2,
TNRC6C, HERC3, LEPR, SPDL1, NDUFS1, RBM43, NOS3, SP4, GLRX2, CTCF, POLDIP2, EVPL, NPM3, INSIG2, SH2D7, HMGCR, PRSS12, XRCC6, ATPAF1, GAS6, BEND5, USP10, ASNS, CTSV, TNXB,
ABCC3, SLC35E2B, HDAC10, DBF4, ZNF521, FRS2, NR4A2, NIPSNAP1, PTBP3, RRAGA, FOXH1, TMEM132B, DOCK2, XPO6, ATM, TRIOBP, PLCL1, ACVR2A, ASTN1, MCEMP1, WBP2NL, PLD2, APH1B, SPTBN4, BYSL,
ZNF746, VNN1, PCGF2, USP48, PNPLA8, DDX5, BRCC3, MFSD11, USO1, FRMPD1, CAMK2A, IL36R, NBEA, ARHGAP21, PTPRQ, TUBG2, MAGED1, OGFRL1, CD300LG, LAMB1, GMPR, PRSS8, LRRC66, PGM1, NMT2,
CNTNAP4, OLFML2B, EGFLAM, MAPK12, FAT1, ABHD17B, PPM1D, KNSTRN, METTL9, FHL2, CCDC85C, SLC23A3, SFRP1, SLC11A1, NEK11, KCNQ2, PRXL2B, RYR1, PI4K2B, ANKHD1, UNC80, NXF1, B3GALT2, LRP10, CIART,
CLUH, TSSK1B, SCP2, ACBD3, LLGL1, SEC16A, NFAT5, LTC4S, USP43, DYNC2I1, NLRP14, FRMPD3, PLEKHG4, CORO1B, ARHGAP28, SELPLG, LRRC8C, ZNF335, TMEM9B, KCNB2, PPP4R3A, TSSK1A, TNFAIP8, WNK2, HEPH,
GDF9, HMX1, RIC3, ZBTB4, HAUS3, TACC1, GGT1, ZSCAN29, BCORL1, CLIP1, KIAA1549L, XRN2, PHIP, RASL10B, VCL, ADA, SUPT16H, NUDCD3, HNF4A, CCDC43, TMUB1, CDH23, ADAMTS3, LTV1, ERMARD,
TADA2A, MYADM, CCDC17, N4BP2L1, SLC17A6, ADAM10, SNRNP27, USPL1, SYT2, PARP8, SLC49A3, DENND4C, TIPARP, NCBP3, TNFSF9, CREBL2, SEC16B, DNAH12, TBC1D14, ETNK1, BTN1A1, CSMD3, P3H1, CEP170B, HSPG2,
RAPH1, PGM2, EBF4, GAREM1, GSAP, UCN3, GSG1, PRKCH, CTNND2, TCAF2, SPATA6, NHS, ENDOD1, LSR, DHX8, APMAP, SUCO, PARD3, UBE2N, FST, ENTREP3, ABCC6, MGARP, ASB2, OBI1,
VPS4A, ZFR, CAMTA2, INPP5K, OSBPL8, DHX35, POLR3K, SLC39A10, SNX25, AGPAT4, ZNF32, ITGA8, SMAD2, PLOD1, NOP58, MLPH, SEMA6D, ELF3, MAGI1, DZANK1, CMYA5, NOD2, DBNDD1, SLC4A10, AGL,
MIGA1, FAM169A, PYCR1, ABCB8, MEGF8, ACTN2, EPHA5, PKHD1, GBP3, PEAK1, SP140, CBL, SMARCA2, TTYH3, PHF20L1, MAP2K4, EVC, APBB1, PARN, GTF3C1, ARHGEF10, UBA7, AFF2, CYB561, PIGW,
FBXW5, TTLL5, SPACA4, CELF4, KIF14, POMGNT1, GXYLT2, PITX3, SYP, CEBPG, TMEM97, KCNU1

Study: PMC7505075
